Sertoli_cell
Homo sapiens, Enrichr library Jensen TISSUES

Set type: genes or proteins expressed in a tissue or cell type
Resource: http://tissues.jensenlab.org/

Genes (72):
TPM3 PRKAR2B DDX3Y CDH2 SRY LDHA NECTIN2 DHH ESPN SLC25A18 ESR2 PSAP INSL3 INS AFDN BCL2L2-PABPN1 NR0B1 GJA1 SOX9 BCL2L2 ETV5 ESR1 GATA4 MAGEA4 HSD3B1
TF IL1A DMRT1 LHCGR SHBG TGFB3 GATA1 AMHR2 IGF1 KRT18 ZFPM2 FGF9 EPPIN FST AR RBP1 ANO6 NECTIN1 CLDN3 VCL CREB1 ZNF474 RARA FASLG FSHR
ACTR3 EPPIN-WFDC6 HSD17B3 MAN2A2 TGFB1 KITLG WT1 GDNF TJP1 NR5A1 WNT4 CTNNB1 FSHB CLDN11 CYP19A1 AMH EPS8 CLU FOXL2 NECTIN3 OCLN MIXL1
